TG(18:3(9Z,12Z,15Z)/20:2n6/22:6(4Z,7Z,10Z,13Z,16Z,19Z))
Homo sapiens, Harmonizome dataset HMDB Metabolites of Enzymes

Link: http://www.hmdb.ca/metabolites/HMDB55272
Set type: metabolite
Association: protein-metabolite associations by manual literature curation
Measurement: association by literature curation

Genes (34):
- APOC3 (apolipoprotein C3)
- CETP (cholesteryl ester transfer protein)
- DGAT1 (diacylglycerol O-acyltransferase 1)
- MOGAT2 (monoacylglycerol O-acyltransferase 2)
- PLB1 (phospholipase B1)
- MTTP (microsomal triglyceride transfer protein)
- LPL (lipoprotein lipase)
- MGLL (monoglyceride lipase)
- PNPLA4 (patatin like domain 4, phospholipase and triacylglycerol lipase)
- MOGAT1 (monoacylglycerol O-acyltransferase 1)
- CD36 (CD36 molecule (CD36 blood group))
- CEL (carboxyl ester lipase)
- CPT2 (carnitine palmitoyltransferase 2)
- APOE (apolipoprotein E)
- LIPA (lipase A, lysosomal acid type)
- APOA1 (apolipoprotein A1)
- MOGAT3 (monoacylglycerol O-acyltransferase 3)
- LIPC (lipase C, hepatic type)
- CES1 (carboxylesterase 1)
- LIPE (lipase E, hormone sensitive type)
- LIPF (lipase F, gastric type)
- CPT1B (carnitine palmitoyltransferase 1B)
- CPT1A (carnitine palmitoyltransferase 1A)
- APOA5 (apolipoprotein A5)
- P4HB (prolyl 4-hydroxylase subunit beta)
- PNLIPRP2 (pancreatic lipase related protein 2 (gene/pseudogene))
- APOA4 (apolipoprotein A4)
- LIPG (lipase G, endothelial type)
- PNLIP (pancreatic lipase)
- SLC27A1 (solute carrier family 27 member 1)
- PNLIPRP1 (pancreatic lipase related protein 1)
- DGAT2 (diacylglycerol O-acyltransferase 2)
- APOB (apolipoprotein B)
- PNPLA3 (patatin like domain 3, 1-acylglycerol-3-phosphate O-acyltransferase)
